Transcription factor: HIF1A (hypoxia inducible factor 1 subunit alpha)
Species: Homo sapiens
Database: ChEA3 tissue library, skin
Content: genes co-expressed with the factor in samples of this tissue

Co-expressed genes (300):
ITGB1, ADAM9, TPM4, FNDC3B, OSMR, LMAN1, ACSL4, CPD, ALDH1L2, XPOT, ACTR2, ATP13A3, CLIC4, CSGALNACT2, YAP1, TMED7-TICAM2, RRAS2, GBE1, P4HA1, ARHGAP21, GFPT1, LAMC1, SEPTIN2, HSP90B1, ALCAM,
KLHL5, RAI14, MTDH, IKBIP, GNPNAT1, TMEM87B, PTPN11, RAB23, GOPC, FAR1, TRAM1, HSPA13, EHBP1, BZW1, NT5E, UGDH, RCN1, ARFGAP3, TMED7, GLIPR1, ASPH, TWF1, IRS1, SETD7, SRP72,
GREM1, MAN2A1, RASSF6, KLF7, COPB1, LOX, CAPN2, CAMSAP2, THBS1, STEAP1, FSTL1, SSR3, LIMA1, SPCS3, GOLGA5, SGMS2, ERO1A, UAP1, MYOF, STC2, SEPTIN11, SEMA3C, GALNT5, ERLIN1, IBTK,
DHX29, SEC23A, VGLL3, FAM120A, GCLM, SEPTIN10, RAB31, JRKL, TMSB4X, KPNA3, IL6ST, ARCN1, MME, ERRFI1, KIRREL1, PPP4R4, TAF13, ARSJ, OSTCP1, STEAP2, AIDA, SSB, APLP2, GARS1, RNF6,
EPRS1, FERMT2, CALU, PLOD2, EPAS1, MAPK6, IFI16, MBTPS2, EXOC5, PTP4A1, HEG1, KIF5B, SGTB, MPZL1, SCOC, AKR1C1, TMEM47, CDC50A, SEC62, FN1, IQGAP1, ELL2, WNT5A, AC013461.1, SLC25A24,
MYO1B, TSLIG3A, CDV3, CYP1B1, PARVA, SERPINE1, LYSMD3, ATP8B1, TEAD1, ZC3H15, ITGAV, SULF1, CCBE1, PDGFRA, ANKIB1, FAM91A1, GATA6, STK17A, CDH11, PAK2, TCEA1, BMAL2, USO1, SEC63, YME1L1,
ZBTB38, KCTD9, NCKAP1, AFAP1, RB1, TGFBI, GOLM2, PALM2AKAP2, GPX8, BMPER, NID2, DDX21, B4GALT1, CLMP, PAX9, CCNYL1, MICAL2, EIF3A, SLFN5, TNC, IPO7, FBN1, TMED5, ANTXR2, SEL1L3,
ROCK2, IL13RA1, RAP1B, TPBG, FBN2, VEGFA, CLDN12, TPM1, LTBP1, SLC38A2, SYNC, IARS1, SLC7A11, KLHL2, TGFBR1, SLC38A1, CALD1, LACC1, STAM2, RECQL, PAPPA, IL1R1, UBLCP1, RDX, ARMCX2,
STK39, CAP1, ABLIM3, AOX1, ELK3, CTR9, PTGS2, PCDHAC2, ARB2BP, MAP9, SNX18, OR2C3, NARS1, AHCYL1, SYNJ2, LMCD1, TRAM2, DSE, API5, YES1, ATP5MC1P6, AC090094.1, SPOCK1, RNF145, TMEM181,
KCNK2, AP1S3, MTPN, RP2, CDC27, NRP1, LIMS1, SH2D4A, EIF2S2, OSGIN2, PXDN, GALNT10, YWHAG, CEACAM6, DST, SEC24D, JDP2, ADAM12, BZW1P2, UBXN4, UBA6, ADM2, NAA50, ABCE1, HDLBP,
COL1A1, PF4V1, DPY19L1, ATP2A2, MAP4K4, KDELR2, SPRED2, PPP2CB, HSPA9, BAG2, NECTIN3, MCFD2, ANO6, RSU1, CEP55, IRAK3, TMX2P1, FRMD6, DRAM1, PPM1AP1, TM9SF3, FKBP9, PHEX, UGGT1, KIF2A,
CLTC, SIX1, STARD4, SLC4A7, STT3B, CUL2, GPR176, GCLC, G3BP2, TGFBR2, IL6, RECK, CREB3L1, KIFBP, F3, MSN, EGFR, UBE2J1, LDHA, RP11-666O2.4, ACTR3, NRAS, HMGN4, SLC39A14, PTX3
